Relations of Homo sapiens KLF11 in MSigDB transcription factor motif sets, through Pathway Commons

KLF11 has its expression controlled by ARNT; BPTF; HIF1A; MAX; MYC; MYCN; SP1.